telomerase holoenzyme complex
Schizosaccharomyces pombe, Gene Ontology annotations

Telomerase is a ribonucleoprotein enzyme complex, with a minimal catalytic core composed of a catalytic reverse transcriptase subunit and an RNA subunit that provides the template for telomeric DNA addition. In vivo, the holoenzyme complex often contains additional subunits.

Identifier: GO:0005697
Parent terms: is a nuclear protein-containing complex; is a catalytic complex; is a ribonucleoprotein complex
Child terms with annotated genes: telomerase catalytic core complex (1)
Aspect: cellular component
Evidence codes: EXP inferred from experiment; IBA biological aspect of ancestor; IDA direct assay; IEA electronic annotation; IMP mutant phenotype; IPI physical interaction

Genes annotated directly (11):
- lsm2 (U6 snRNP-associated core protein): part of, EXP PMID:35277511
- trt1 (telomerase reverse transcriptase Trt1): part of, IDA PMID:18157152
- lsm7 (U6 snRNP-associated protein Lsm7): part of, EXP PMID:35277511
- tpz1 (telomere-protecting protein): part of, IEA
- bmc1 (Bin3 family regulator): part of, EXP PMID:35277511
- pof8 (LARP7 family RNA-binding protein Pof8/Lar7): part of, IMP PMID:29422664; EXP PMID:33378677; EXP PMID:35277511
- ebs1 (EST1 family protein): part of, IBA
- lsm8 (U6 snRNP-associated protein Lsm8): part of, EXP PMID:35277511
- lsm6 (U6 snRNP-associated protein Lsm6): part of, EXP PMID:35277511
- est1 (telomerase regulator Est1): part of, IPI with ter1 PMID:18157149
- lsm5 (U6 snRNP-associated protein Lsm5): part of, EXP PMID:35277511
